Organism: Homo sapiens
Source: Harmonizome dataset GO Biological Process Annotations 2023
Set type: biological process
Association: gene-biological process associations from curated gene annotations
Measurement: association by literature curation

Genes (85):
AATF, BMS1, DDX52, DHX37, DIMT1, DNTTIP2, EMG1, ERAL1, EXOSC10, FBL, FCF1, FSAF1, HEATR1, IGF2BP3, KRR1, LOC102724159, LSM6, LTV1, METTL17, MPHOSPH10, MRPS11, MRPS12, MRPS7, NAT10, NGDN,
NOB1, NOL11, NOL6, NOL7, NOM1, NOP14, NOP56, NOP58, NPM1, PNO1, PWP2, RCL1, RIOK1, RIOK2, RIOK3, RPS11, RPS13, RPS14, RPS15, RPS15A, RPS16, RPS17, RPS19, RPS19BP1, RPS23,
RPS24, RPS25, RPS27, RPS27L, RPS28, RPS3A, RPS4X, RPS5, RPS6, RPS7, RPS8, RPS9, RPSA, RRP36, RRP7A, RRP7BP, RRP9, SNU13, SPPL2B, SRFBP1, SURF6, TBL3, TSR3, UTP11, UTP15,
UTP18, UTP20, UTP3, UTP4, UTP6, WDR3, WDR36, WDR43, WDR46, WDR75

Gene list: ribosomal small subunit biogenesis
A cellular process that results in the biosynthesis of constituent macromolecules, assembly, and arrangement of constituent parts of a small ribosomal subunit; includes transport to the sites of protein synthesis. (Gene Ontology, GO_0042274)
Link: http://amigo.geneontology.org/amigo/term/GO_0042274
